Phenotype: motile cilium
Species: Drosophila melanogaster
Database: FlyBase phenotype annotations (phenotypic class, or the anatomical structure affected)

Genes whose perturbation gives this phenotype (2):
- dila (dilatory): dila<81> PMID:21750193
- Pkd2 (Polycystic kidney disease 2): Pkd2<ko67> PMID:21293028
